Organism: Homo sapiens
Source: Enrichr library Rummagene signatures
Set type: gene sets mined from supplementary tables of open-access papers
Resource: https://rummagene.com/

Labelled up (72):
- ACP1 (acid phosphatase 1)
- CAD (carbamoyl-phosphate synthetase 2, aspartate transcarbamylase, and dihydroorotase)
- CCNA2 (cyclin A2)
- CCT7 (chaperonin containing TCP1 subunit 7)
- CDK2 (cyclin dependent kinase 2)
- CDK4 (cyclin dependent kinase 4)
- CTPS1 (CTP synthase 1)
- CYC1 (cytochrome c1)
- DUT (deoxyuridine triphosphatase)
- EIF2S1 (eukaryotic translation initiation factor 2 subunit alpha)
- EIF4A1 (eukaryotic translation initiation factor 4A1)
- EIF4E (eukaryotic translation initiation factor 4E)
- EIF4G2 (eukaryotic translation initiation factor 4 gamma 2)
- ERH (ERH mRNA splicing and mitosis factor)
- ETF1 (eukaryotic translation termination factor 1)
- FAM120A (family with sequence similarity 120 member A)
- FBL (fibrillarin rRNA 2'-O-methyltransferase)
- GOT2 (glutamic-oxaloacetic transaminase 2)
- H2AZ1 (H2A.Z variant histone 1)
- IARS1 (isoleucyl-tRNA synthetase 1)
- ILF2 (interleukin enhancer binding factor 2)
- KARS1 (lysyl-tRNA synthetase 1)
- KPNA2 (karyopherin subunit alpha 2)
- KPNB1 (karyopherin subunit beta 1)
- LSM2 (LSM2 homolog, U6 small nuclear RNA and mRNA degradation associated)
- LSM7 (LSM7 homolog, U6 small nuclear RNA and mRNA degradation associated)
- MCM2 (minichromosome maintenance complex component 2)
- MCM4 (minichromosome maintenance complex component 4)
- MCM6 (minichromosome maintenance complex component 6)
- MCM7 (minichromosome maintenance complex component 7)
- MRPL23 (mitochondrial ribosomal protein L23)
- NCBP1 (nuclear cap binding protein subunit 1)
- NCBP2 (nuclear cap binding protein subunit 2)
- NCBP2L (nuclear cap binding protein subunit 2 like)
- NOLC1 (nucleolar and coiled-body phosphoprotein 1)
- PABPC4 (poly(A) binding protein cytoplasmic 4)
- PCNA (proliferating cell nuclear antigen)
- POLD2 (DNA polymerase delta 2, accessory subunit)
- PPIA (peptidylprolyl isomerase A)
- PPM1G (protein phosphatase, Mg2+/Mn2+ dependent 1G)
- PRPF31 (pre-mRNA processing factor 31)
- PSMB3 (proteasome 20S subunit beta 3)
- PSMC4 (proteasome 26S subunit, ATPase 4)
- PSMC6 (proteasome 26S subunit, ATPase 6)
- PSMD8 (proteasome 26S subunit, non-ATPase 8)
- RACK1 (receptor for activated C kinase 1)
- RANBP1 (RAN binding protein 1)
- RNPS1 (RNA binding protein with serine rich domain 1)
- RPL14 (ribosomal protein L14)
- RPL18 (ribosomal protein L18)
- RPL22 (ribosomal protein L22)
- RPS3 (ribosomal protein S3)
- RPS5 (ribosomal protein S5)
- RRM1 (ribonucleotide reductase catalytic subunit M1)
- RUVBL2 (RuvB like AAA ATPase 2)
- SERBP1 (SERPINE1 mRNA binding protein 1)
- SF3A1 (splicing factor 3a subunit 1)
- SF3B3 (splicing factor 3b subunit 3)
- SNRPA1 (small nuclear ribonucleoprotein polypeptide A')
- SNRPD2 (small nuclear ribonucleoprotein D2 polypeptide)
- SRM (spermidine synthase)
- SRPK1 (SRSF protein kinase 1)
- SYNCRIP (synaptotagmin binding cytoplasmic RNA interacting protein)
- TFDP1 (transcription factor Dp-1)
- TFDP3 (transcription factor Dp family member 3)
- TRIM28 (tripartite motif containing 28)
- TUFM (Tu translation elongation factor, mitochondrial)
- U2AF1 (U2 small nuclear RNA auxiliary factor 1)
- UBE2E1 (ubiquitin conjugating enzyme E2 E1)
- UBE2L3 (ubiquitin conjugating enzyme E2 L3)
- UBE2L5 (ubiquitin conjugating enzyme E2 L5)
- XPO1 (exportin 1)

Gene list: PMC5364060-NIHMS808256-supplement-supp table1.xlsx-ES Pathway Up - Genes-Myc Targets V1
Study: PMC5364060
